# iron ion binding

Organism: Bos taurus
Source: Gene Ontology annotations
Aspect: molecular function
Evidence codes: IBA biological aspect of ancestor; IEA electronic annotation; ISS sequence or structural similarity

Binding to an iron (Fe) ion.

Genes annotated directly (7):
- DOHH (deoxyhypusine hydroxylase): enables, ISS; IEA
- DPH3 (diphthamide biosynthesis 3): enables, IBA
- ISCA2 (iron-sulfur cluster assembly 2): enables, IBA
- PPP1CA (protein phosphatase 1 catalytic subunit alpha): enables, ISS; IEA
- RIOX1 (ribosomal oxygenase 1): enables, ISS; IEA
- SCD (stearoyl-CoA desaturase): enables, ISS; IBA; IEA
- SCD5 (stearoyl-CoA desaturase 5): enables, IBA

Genes annotated directly: enables, IEA (130):
- A0A3Q1LKR1
- A0A3Q1MAI6
- ADI1 (acireductone dioxygenase 1)
- ADO (2-aminoethanethiol dioxygenase)
- ALKBH1 (alkB homolog 1, histone H2A dioxygenase)
- ALKBH6 (alkB homolog 6)
- ALOX12 (arachidonate 12-lipoxygenase, 12S type)
- ALOX12B (arachidonate 12-lipoxygenase, 12R type)
- ALOX12E (arachidonate lipoxygenase, epidermal)
- ALOX15B (arachidonate 15-lipoxygenase type B)
- ALOX5 (arachidonate 5-lipoxygenase)
- ALOXE3 (arachidonate lipoxygenase 3)
- AOX2 (aldehyde oxidase 2)
- AOX4 (aldehyde oxidase 4)
- BBOX1 (gamma-butyrobetaine hydroxylase 1)
- CDK5RAP1 (CDK5 regulatory subunit associated protein 1)
- CDKAL1 (CDK5 regulatory subunit associated protein 1 like 1)
- CDO1 (cysteine dioxygenase type 1)
- CH25H (cholesterol 25-hydroxylase)
- CYBRD1 (cytochrome b reductase 1)
- CYGB (cytoglobin)
- CYP11A1 (cytochrome P450 family 11 subfamily A member 1)
- CYP11B1 (cytochrome P450, subfamily XI B, polypeptide 1)
- CYP17A1 (cytochrome P450 family 17 subfamily A member 1)
- CYP19A1 (cytochrome P450 family 19 subfamily A member 1)
- CYP1A1 (cytochrome P450 family 1 subfamily A member 1)
- CYP1A2 (cytochrome P450 family 1 subfamily A member 2)
- CYP1B1 (cytochrome P450 family 1 subfamily B member 1)
- CYP20A1 (cytochrome P450 family 20 subfamily A member 1)
- CYP21A2 (cytochrome P450 family 21 subfamily A member 2)
- CYP24A1 (cytochrome P450 family 24 subfamily A member 1)
- CYP26A1 (cytochrome P450 family 26 subfamily A member 1)
- CYP26B1 (cytochrome P450 family 26 subfamily B member 1)
- CYP26C1 (cytochrome P450 family 26 subfamily C member 1)
- CYP27A1 (cytochrome P450 family 27 subfamily A member 1)
- CYP27B1 (cytochrome P450 family 27 subfamily B member 1)
- CYP27C1 (cytochrome P450 family 27 subfamily C member 1)
- CYP2A13 (cytochrome P450 family 2 subfamily A member 13)
- CYP2B39 (cytochrome P450 family 2 subfamily B member 39)
- CYP2B6 (cytochrome P450 family 2 subfamily B member 6)
- CYP2C23 (cytochrome P450 family 2 subfamily C member 23)
- CYP2C281 (cytochrome P450 family 2 subfamily C member 281)
- CYP2C282 (cytochrome P450 family 2 subfamily C member 282)
- CYP2C85 (cytochrome P450 family 2 subfamily C member 85)
- CYP2C87 (cytochrome P450 family 2 subfamily C member 87)
- CYP2C88 (cytochrome P450 family 2 subfamily C member 88)
- CYP2C89 (cytochrome P450 family 2 subfamily C member 89)
- CYP2C90 (cytochrome P450 family 2 subfamily C member 90)
- CYP2D43 (cytochrome P450 family 2 subfamily D member 43)
- CYP2D6 (cytochrome P450 family 2 subfamily D member 6)
- CYP2E1 (cytochrome P450 family 2 subfamily E member 1)
- CYP2F1 (cytochrome P450 family 2 subfamily F member 1)
- CYP2J30 (cytochrome P450 family 2 subfamily J member 30)
- CYP2R1 (cytochrome P450 family 2 subfamily R member 1)
- CYP2S1 (cytochrome P450 family 2 subfamily S member 1)
- CYP2U1 (cytochrome P450 family 2 subfamily U member 1)
- CYP2W1 (cytochrome P450 family 2 subfamily W member 1)
- CYP39A1 (cytochrome P450 family 39 subfamily A member 1)
- CYP3A24 (cytochrome P450 family 3 subfamily A member 24)
- CYP3A28 (cytochrome P450 family 3 subfamily A member 28)
- CYP3A76 (cytochrome P450 family 3 subfamily A member 76)
- CYP46A1 (cytochrome P450 family 46 subfamily A member 1)
- CYP4A11 (cytochrome P450, family 4, subfamily A, polypeptide 11)
- CYP4A22 (cytochrome P450, family 4, subfamily A, polypeptide 22)
- CYP4A59 (cytochrome P450 family 4 subfamily A member 59)
- CYP4B1 (cytochrome P450 family 4 subfamily B member 1)
- CYP4F22 (cytochrome P450 family 4 subfamily F member 22)
- CYP4F47 (cytochrome P450 family 4 subfamily F member 47)
- CYP4V2 (cytochrome P450 family 4 subfamily V member 2)
- CYP4X1 (cytochrome P450 family 4 subfamily X member 1)
- CYP51A1 (cytochrome P450 family 51 subfamily A member 1)
- CYP7A1 (cytochrome P450 family 7 subfamily A member 1)
- CYP7B1 (cytochrome P450 family 7 subfamily B member 1)
- CYP8B1 (cytochrome P450 family 8 subfamily B member 1)
- E1B8U6
- E1BAP8
- EGLN1 (egl-9 family hypoxia inducible factor 1)
- EGLN2 (egl-9 family hypoxia inducible factor 2)
- EGLN3 (egl-9 family hypoxia inducible factor 3)
- F1MU47
- FECH (ferrochelatase)
- G3X6I9
- HAAO (3-hydroxyanthranilate 3,4-dioxygenase)
- HBA (hemoglobin, alpha 2)
- HBA1 (hemoglobin, alpha 1)
- HBQ1 (hemoglobin, theta 1)
- HBZ (hemoglobin subunit zeta)
- ISCU (iron-sulfur cluster assembly enzyme)
- KDM7A (lysine demethylase 7A)
- LOC100295883 (cytochrome P450 4F3)
- LOC132342070 (steroid 17-alpha-hydroxylase/17,20 lyase)
- LOC507016 (cytochrome P450, family 4, subfamily F, polypeptide 2)
- LOC507615 (cytochrome P450, family 4, subfamily F, polypeptide 2)
- LOC511936 (cytochrome P450, family 2, subfamily J)
- LOC521656 (cytochrome P450, family 2, subfamily J)
- LOC530929 (cytochrome P450, family 2, subfamily J)
- LOC533308 (iron-sulfur cluster scaffold homolog (E. coli)-like)
- LOC534967 (leukotriene-B(4) omega-hydroxylase 2-like)
- LOC787628 (cytochrome P450 11B1, mitochondrial)
- LTF (lactotransferrin)
- MELTF (melanotransferrin)
- MIOX (myo-inositol oxygenase)
- MSMO1 (methylsterol monooxygenase 1)
- NFU1 (NFU1 iron-sulfur cluster scaffold)
- OGFOD1 (2-oxoglutarate and iron dependent oxygenase domain containing 1)
- OGFOD2 (2-oxoglutarate and iron dependent oxygenase domain containing 2)
- OGFOD3 (2-oxoglutarate and iron dependent oxygenase domain containing 3)
- P3H1 (prolyl 3-hydroxylase 1)
- P3H2 (prolyl 3-hydroxylase 2)
- P3H3 (prolyl 3-hydroxylase 3)
- P4HA1 (prolyl 4-hydroxylase subunit alpha 1)
- P4HA2 (prolyl 4-hydroxylase subunit alpha 2)
- P4HA3 (prolyl 4-hydroxylase subunit alpha 3)
- P4HTM (prolyl 4-hydroxylase, transmembrane)
- PAH (phenylalanine hydroxylase)
- PLOD1 (procollagen-lysine,2-oxoglutarate 5-dioxygenase 1)
- PLOD2 (procollagen-lysine,2-oxoglutarate 5-dioxygenase 2)
- PLOD3 (procollagen-lysine,2-oxoglutarate 5-dioxygenase 3)
- PPEF1 (protein phosphatase with EF-hand domain 1)
- PPEF2 (protein phosphatase with EF-hand domain 2)
- PTGIS (prostaglandin I2 synthase)
- SC5D (sterol-C5-desaturase)
- TBXAS1 (thromboxane A synthase 1)
- TET1 (tet methylcytosine dioxygenase 1)
- TH (tyrosine hydroxylase)
- TMLHE (trimethyllysine hydroxylase, epsilon)
- TPH1 (tryptophan hydroxylase 1)
- TPH2 (tryptophan hydroxylase 2)
- TYW5 (tRNA-yW synthesizing protein 5)
- XDH (xanthine dehydrogenase)

Genes annotated directly: enables, IEA; ISS (4):
ALOX15, FBXL5, FTMT, AOX1

Genes annotated directly: enables, ISS (4):
- ETHE1 (ETHE1 persulfide dioxygenase)
- ACO2 (aconitase 2)
- ALKBH8 (alkB homolog 8, tRNA methyltransferase)
- FTL (ferritin light chain)

Further genes annotated to more specific terms (27):
A0A3Q1MM35, A0AAA9T4U7, G3N313, G3MWZ8, LOC783993, FTO, ACP5, LOC104970886, FXN, FTH1, LOC107132075, ACO1, ALKBH2, HIF1AN, DNAJC24, TF, SNCA, A0AAA9TZS7, ALKBH3, G3MXN1, F1MUL1, A0AAA9T9A8, LOC101905830, LOC112445020, A0A3Q1NGZ9,
A0ABI0NRW7, TET2

Identifier: GO:0005506
Synonyms: iron binding
Parent terms: is a transition metal ion binding
Child terms with annotated genes: ferrous iron binding (29); ferric iron binding (22)
